perichondrium
Danio rerio, Alliance of Genome Resources curated wild-type expression

Portion of connective tissue which surrounds cartilage.

Identifier: ZFA:0001634
Synonyms: cartilage connective tissue
Parent terms: is a portion of connective tissue
Aspect: zebrafish anatomy

Genes expressed here (8):
- uxs1 (UDP-glucuronate decarboxylase 1): (Larval:Day 5, RNA in situ) PMID:20226781
- tnmd (tenomodulin): (Adult, RNA in situ) PMID:24803652
- sp7 (Sp7 transcription factor): (Larval:Day 4, RNA in situ) PMID:20506187
- fgfr3 (fibroblast growth factor receptor 3): (Larval:Days 21-29, RNA in situ) PMID:29630949
- pthlha (parathyroid hormone-like hormone a): (Larval:Day 6, RNA in situ) PMID:22761277
- iqgap1 (IQ motif containing GTPase activating protein 1): (Larval:Day 5, RNA in situ) PMID:26286209
- gdf5 (growth differentiation factor 5): (Hatching:Pec-fin, RNA in situ) PMID:18654627
- sox9b (SRY-box transcription factor 9b): (Larval:Day 4, RNA in situ) PMID:27418670
